microvillus assembly (GO:0030033)
Rattus norvegicus, miEAA, GO Annotations indirect mature

microRNAs (2):
rno-miR-145-5p, rno-miR-31a-5p
